Organism: Homo sapiens
Source: KEA3, ARCHS4.coexp library
Content: genes co-expressed with the kinase across public RNA-seq samples

Co-expressed genes (300):
HNRNPA2B1, MTHFD2, GLO1, DDX21, FANCI, RCC2, ORC1, BTF3, EXOGP1, OR5T1, DPM1, URB2, TFAM, OLA1, DLAT, SSRP1, UBA2, RCC1, HSP90AB1, NUDT21, HNRNPF, XRCC5, EIF3E, WDR75, CTNNAL1,
CDCA8, DSG2, LMNB2, NUDT14, HASPIN, FAM197Y4, PCNA, FEN1, PRKDC, KIF2C, ANLN, CLSPN, ERCC6L, DHX15, BLM, SMC2, BUB1, RPL19P13, XPOT, NOC2L, DNA2, PUS7, SMARCC1, AURKA, CDK1,
YES1, MCM7, TAAR9, MSH6, DSCC1, TMPO, EIF3A, MCM6, RUMY4, NUP153, RPL7L1, HNRNPU, MASTL, ANAPC1, SLC16A1, ERLIN1, PARP1, PDCD11, CCT4, DEPDC1, MTCO3P10, IPO7, CCT7, EIF3M, POLR1A,
ATAD5, RAD54L, SF3A3, TICRR, CCT2, PPM1G, MCM10, HEATR1, PRC1, DTL, SKA3, UTP14A, TTLL12, LDHB, CCT8, STIP1, DARS2, DIAPH3, MAD2L1, KIF11, TCF19, CCT6A, NCAPD2, RRM2, LBR,
GART, ENO1, KIF20A, CDC6, MYBBP1A, NDC1, USP1, TPR, QSER1, BRCA1, KHSRP, CHAF1A, NPM1, RPS20P32, TFDP1, TOMM20, DENR, CDCA2, EXO1, NOC3L, IARS1, MCM4, CHML, LARS1, TCP1,
YBX1, ARHGAP11A, DHX9, SS18L2, JPT2, KIF14, DDX11, ILF3, LRRC59, RBM12, DHFR, BUB1B, WDHD1, CENPU, NSD2, NOP14, CD2AP, INCENP, NCAPD3, XPO1, HMMR, RACGAP1, CANX, HSPA8, NCAPG,
SFPQ, ATAD2, NUDCD1, SF3B3, RPL37AP8, LARP4, DDX46, EIF1AX, MDN1, HDGF, GMPS, HNRNPC, CBX3, HNRNPAB, EIF4B, WDR3, MELK, TPX2, ANP32A, ABCE1, EEF1A1, SASS6, NCAPG2, PAICS, ACLY,
AK2, NUP205, DEK, SYNCRIP, SMC1A, CTPS1, CHEK1, GINS1, PA2G4, SUPT16H, VARS1, CCT5, MDC1, SPDL1, PPP1CC, CCNB1, LARP1, IGF2BP1, XRCC6, RPL4, RAD51AP1, COX4I1P2, LMNB1, CDCA5, TARS1,
SSB, DKC1, HELLS, CKAP5, STIL, CEP55, IGKV6D-41, KIF20B, NCAPH, TMEM106B, AHCTF1, EPRS1, IGF2BP3, KDM1A, U2SURP, TRIP13, MTHFD1, NDUFB7, RAN, RPS12P2, BAZ1B, PTGES3, ECT2, KIFC1, NPM3,
RPS12P28, RCC2P4, SPCS2P4, MRPL47, SS18L2P1, IARS2, NUP155, CCT3, CSE1L, AHCY, LRPPRC, RSL1D1, IPO5, G3BP1, SERBP1, NSUN2, TNPO1, NOLC1, CDCA7, CNOT1, NUP50, DLGAP5, TUBB, UCK2, KPNB1,
MCM3, KIF4A, TSR1, TIMM9, EIF3B, KIF23, SPAG5, RRP1B, TRAP1, RAD18, PRMT5, NONO, RRM1, HSPA9, MRM3, CAPRIN1, CDC25A, NAE1, CDC7, SRSF1, IMPDH2, UTP20, PRPF40A, MYBL2, ASPM,
NEMP1, ZWINT, HMGA1, CDC45, TOPBP1, XPO5, SMC4, HSPD1, MCMBP, HNRNPA1, SAE1, GCN1, TOP2A, ZNF146, CAD, VRK1, ETF1, MSH2, RFC3, CCNA2, CIP2A, EIF4G1, DESI2, NUP188, RIF1

Kinase: SRPK1 (SRSF protein kinase 1)
